cytoplasmic side of membrane
Homo sapiens, Harmonizome dataset GO Cellular Component Annotations 2015

The side of a membrane that faces the cytoplasm. (Gene Ontology, GO_0098562)

Link: http://amigo.geneontology.org/amigo/term/GO:0098562
Set type: cellular component

Genes (46):
- ACP1 (acid phosphatase 1)
- ASPSCR1 (ASPSCR1 tether for SLC2A4, UBX domain containing)
- BIRC2 (baculoviral IAP repeat containing 2)
- CABP1 (calcium binding protein 1)
- CACNB4 (calcium voltage-gated channel auxiliary subunit beta 4)
- CD2 (CD2 molecule)
- CDH1 (cadherin 1)
- CHMP4A (charged multivesicular body protein 4A)
- CHMP4B (charged multivesicular body protein 4B)
- CHUK (component of inhibitor of nuclear factor kappa B kinase complex)
- DIABLO (diablo IAP-binding mitochondrial protein)
- DLG1 (discs large MAGUK scaffold protein 1)
- DNAJA1 (DnaJ heat shock protein family (Hsp40) member A1)
- DSG1 (desmoglein 1)
- FGFR3 (fibroblast growth factor receptor 3)
- G6PD (glucose-6-phosphate dehydrogenase)
- GEM (GTP binding protein overexpressed in skeletal muscle)
- GM2A (ganglioside GM2 activator)
- GNB1L (G protein subunit beta 1 like)
- HTRA2 (HtrA serine peptidase 2)
- IKBKB (inhibitor of nuclear factor kappa B kinase subunit beta)
- JUP (junction plakoglobin)
- KIT (KIT proto-oncogene, receptor tyrosine kinase)
- LDLRAP1 (low density lipoprotein receptor adaptor protein 1)
- LRRK2 (leucine rich repeat kinase 2)
- MAP2K2 (mitogen-activated protein kinase kinase 2)
- PGM5 (phosphoglucomutase 5)
- PKP4 (plakophilin 4)
- PTEN (phosphatase and tensin homolog)
- PTP4A1 (protein tyrosine phosphatase 4A1)
- PTPN1 (protein tyrosine phosphatase non-receptor type 1)
- PTPN22 (protein tyrosine phosphatase non-receptor type 22)
- PTPN3 (protein tyrosine phosphatase non-receptor type 3)
- PTPN4 (protein tyrosine phosphatase non-receptor type 4)
- PTPN7 (protein tyrosine phosphatase non-receptor type 7)
- RAB21 (RAB21, member RAS oncogene family)
- RAB5A (RAB5A, member RAS oncogene family)
- RBSN (rabenosyn, RAB effector)
- RGS2 (regulator of G protein signaling 2)
- RNF31 (ring finger protein 31)
- SHROOM4 (shroom family member 4)
- TH (tyrosine hydroxylase)
- TRAF2 (TNF receptor associated factor 2)
- TRAF3 (TNF receptor associated factor 3)
- TRAF5 (TNF receptor associated factor 5)
- TRAF6 (TNF receptor associated factor 6)
